Organism: Xenopus tropicalis
Source: Alliance of Genome Resources disease annotations
Evidence codes: IEA electronic annotation

Associated genes (1):
- aldh18a1 (aldehyde dehydrogenase 18 family member A1): implicated via orthology, IEA based on ALDH18A1 (Hsa)

Disease: autosomal recessive cutis laxa type IIIA
A autosomal recessive cutis laxa type III that has material basis in homozygous mutation in the ALDH18A1 gene on chromosome 10q24.
Identifier: DOID:0070132
Synonyms: ALDH18A1-RELATED DE BARSY SYNDROME; ARCL3A; CUTIS LAXA-CORNEAL CLOUDING-OLIGOPHRENIA SYNDROME; DE BARSY SYNDROME A
Parent terms: is a autosomal recessive cutis laxa type III
